CSTF2T
Homo sapiens, Harmonizome dataset Pathway Commons Protein-Protein Interactions

cleavage stimulation factor, 3' pre-RNA, subunit 2, 64kDa, tau variant.  (NCBI Entrez Gene Database, 23283)

Link: http://www.ncbi.nlm.nih.gov/gene/23283
Set type: interacting protein
Association: protein-protein associations from low-throughput or high-throughput protein-protein interaction data
Measurement: association by data aggregation

Genes (10):
- CPSF1 (cleavage and polyadenylation specific factor 1)
- CPSF2 (cleavage and polyadenylation specific factor 2)
- CPSF4 (cleavage and polyadenylation specific factor 4)
- CSTF3 (cleavage stimulation factor subunit 3)
- GOLGA2 (golgin A2)
- HNF4A (hepatocyte nuclear factor 4 alpha)
- RRAGA (Ras related GTP binding A)
- UBC (ubiquitin C)
- UBQLN1 (ubiquilin 1)
- UBQLN4 (ubiquilin 4)
